OVK18
Homo sapiens, Harmonizome dataset DepMap CRISPR Gene Dependency

Endometrioid Ovarian Cancer cell line (Cancer Dependency Map)

Link: https://depmap.org/portal/cell_line/ACH-000947
Set type: cell line
Association: gene-cell line associations by sensitivity of cell line to gene knockdown
Measurement: relative cell proliferation

Genes (249):
SENP2, KCNK5, TRERF1, IDH1, MAN1A2, RNF146, INPP4A, PIAS4, PM20D1, DNTTIP1, MRRF, TLE3, COA4, KIDINS220, NABP2, HDGFL1, HDAC1, ACR, CEP63, WRN, SMAD6, MTERF4, MTIF3, RASL12, SLC35A2,
IPO4, NUBPL, SLC34A2, SLC25A19, NDUFAF6, TPK1, ARHGAP21, ORC2, XPR1, LIPT1, OR2G6, COQ3, PIN4, DMAC1, RHOXF2B, RAB35, BOD1L1, OR51I2, IPO5, MRM3, ECSIT, BEND3, FOXRED1, GTPBP8, HSPB7,
LDLR, RPL22L1, MCAT, SP3, RABL2B, NDUFAF5, FANCC, NGRN, MALSU1, SH3PXD2A, GOLGA3, MTERF3, BOLA3, KDM5B, CAPG, TFB1M, HTT, PDCD10, GFM2, RMND1, PDSS2, DMAC2, LIG3, ZFYVE27, SLC35F3,
RPUSD3, ACAD9, MRPS33, MED13, GTPBP10, STOML1, TPST1, ITPK1, FAAP24, MECR, CENPU, POMGNT2, UQCC1, MTG1, NDUFB5, ZBTB48, REXO2, ZFR, GEN1, ACTR5, COX14, COQ7, NDUFS7, LCOR, FDX1,
NDUFA10, IFIT2, IGSF5, MDH2, MDM4, OGA, MTFMT, PHF23, SLC31A1, MGAT1, NDUFAF7, NDUFB2, IBA57, PET117, SCO2, MRPS18C, RING1, LIG1, TIMM17A, CCNE1, HERC3, C4orf46, CENPO, ANTXRL, NDUFA9,
TRIT1, PSD4, OR10T2, RBM18, FASTKD5, MRPL22, GJD4, COX19, SETD1B, NDUFV2, CENPP, GRSF1, DDX28, NDUFA1, POLG, PDE12, NOA1, CEP152, PLAA, HIGD2A, SPRN, KGD4, KLHDC7A, MRPS17, SDHA,
NPR1, STEEP1, MAGEH1, PPM1D, CBX4, FAT4, MRPL2, RASSF4, TDP2, COA6, PROSER2, KIFBP, MDC1, SLC30A9, IL9R, DLEU7, TIMMDC1, SDHAF2, DSCC1, EXOC7, MRM2, MAPK7, RBM12, HAT1, OR2B11,
DLD, TMEM161B, ATP5PO, PDS5A, GCSH, HMGN4, SFR1, CIB4, AKT1, DMRTA2, TRNAU1AP, OR5B2, MAP1LC3B2, HADHA, S1PR2, COX18, ATP1B3, GOT2, DUOXA2, MEX3B, UQCC3, ZMYM3, ARMC5, KRTAP12-4, TRUB2,
DDX1, MKRN1, XKR6, COA3, CIRSR, PLG, MTRFR, RTN4IP1, HSD17B12, BLM, TNNI1, CCDC102A, TMEM242, FAAP100, MARCHF8, H2BC14, FN3K, CLN6, MIPEP, TROAP, PTAR1, CR1L, TGM3, DARS2, SLC25A1,
CRABP1, POLG2, TEDC1, IGFL2, CYB5R3, C2orf80, NDUFAF3, ARID4B, MRPL13, MTRF1L, SYT2, NDUFS3, MRPS7, SFI1, SYNPO2L, ARF6, SLC25A26, MRPS15, LIN28A, BRWD3, MRPL3, TUFM, PGBD2, SDHAF1
